# helper T cell enhancement of adaptive immune response (GO:0035397)

Organism: Mus musculus
Source: miEAA, GO Annotations indirect mature

microRNAs (7):
mmu-miR-199a-5p, mmu-miR-2139, mmu-miR-3081-3p, mmu-miR-466d-5p, mmu-miR-466i-5p, mmu-miR-466k, mmu-miR-466l-5p
